# Y-form DNA binding

Organism: Canis lupus familiaris
Source: Gene Ontology annotations
Aspect: molecular function
Evidence codes: IBA biological aspect of ancestor; IEA electronic annotation

Binding to a DNA segment shaped like a Y. This shape occurs when DNA contains a region of paired double-stranded DNA on one end and a region of unpaired DNA strands on the opposite end.

Genes annotated directly (5):
- MEN1 (menin 1): enables, IEA; IBA
- TIPIN (TIMELESS interacting protein): enables, IBA
- RAD18 (RAD18 E3 ubiquitin protein ligase): enables, IEA
- BLM (BLM RecQ like helicase): enables, IEA
- WRN (WRN RecQ like helicase): enables, IEA

Identifier: GO:0000403
Synonyms: splayed Y-form DNA binding
Parent terms: is a DNA secondary structure binding
